Organism: Homo sapiens
Source: Enrichr library Rummagene kinases
Set type: gene sets mined from supplementary tables of open-access papers
Resource: https://rummagene.com/

Genes (44):
- CD276 (CD276 molecule)
- ZNF716 (zinc finger protein 716)
- AKT1 (AKT serine/threonine kinase 1)
- ZNF718 (zinc finger protein 718)
- DDX46 (DEAD-box helicase 46)
- RRP12 (ribosomal RNA processing 12 homolog)
- SUCLG2 (succinate-CoA ligase GDP-forming subunit beta)
- YPEL2 (yippee like 2)
- FAXDC2 (fatty acid hydroxylase domain containing 2)
- SIGMAR1 (sigma receptor chaperone 1)
- RANBP3 (RAN binding protein 3)
- ISCU (iron-sulfur cluster assembly enzyme)
- ZNF726 (zinc finger protein 726)
- ZNF708 (zinc finger protein 708)
- ZNF732 (zinc finger protein 732)
- FZD4 (frizzled class receptor 4)
- ZNF117 (zinc finger protein 117)
- GNL2 (G protein nucleolar 2)
- DHX29 (DExH-box helicase 29)
- PAK4 (p21 (RAC1) activated kinase 4)
- KIT (KIT proto-oncogene, receptor tyrosine kinase)
- FDFT1 (farnesyl-diphosphate farnesyltransferase 1)
- ZNF90 (zinc finger protein 90)
- PHGDH (phosphoglycerate dehydrogenase)
- EIF3CL (eukaryotic translation initiation factor 3 subunit C like)
- ZNF728 (zinc finger protein 728)
- DAB2 (DAB adaptor protein 2)
- EIF3C (eukaryotic translation initiation factor 3 subunit C)
- NOS3 (nitric oxide synthase 3)
- TIMP1 (TIMP metallopeptidase inhibitor 1)
- SQOR (sulfide quinone oxidoreductase)
- FZD6 (frizzled class receptor 6)
- UCP3 (uncoupling protein 3)
- CUL3 (cullin 3)
- MYOCD (myocardin)
- CD4 (CD4 molecule)
- KLHL2 (kelch like family member 2)
- ZNF490 (zinc finger protein 490)
- MRGBP (MRG domain binding protein)
- GTF2I (general transcription factor IIi)
- MYOC (myocilin)
- PLCB4 (phospholipase C beta 4)
- NEDD4 (NEDD4 E3 ubiquitin protein ligase)
- ZNF595 (zinc finger protein 595)

Gene set: PMC9724253-12920 2022 1407 MOESM1 ESM.pdf-235-AKT1 AKT1
Study: PMC9724253
